Disease: muscular dystrophy-dystroglycanopathy
Species: Caenorhabditis elegans
Database: Alliance of Genome Resources disease annotations
Description: A congenital muscular dystrophy characterized by muscular dystrophy resulting from defective glycosylation of dystroglycan.
Identifier: DOID:0112374
Synonyms: CMD due to dystroglycanopathy; congenital muscular dystrophy due to dystroglycanopathy; MDDG
Parent terms: is a congenital muscular dystrophy
Child terms with annotated genes: autosomal recessive limb-girdle muscular dystrophy type 2P (2); congenital muscular dystrophy-dystroglycanopathy type A (17); muscular dystrophy-dystroglycanopathy type B (19)
Evidence codes: IEA electronic annotation

Associated genes (2):
- tag-335 (Mannose-1-phosphate guanylyltransferase catalytic subunit beta): implicated via orthology, IEA based on GMPPB (Hsa)
- dgn-1 (Dystroglycan 1): implicated via orthology, IEA based on Dg (Dme)

Further genes annotated to more specific terms (17):
- bgnt-1.1 (I-beta-1,3-N-acetylglucosaminyltransferase)
- bgnt-1.2 (B3GNT1, Beta-1,3-N-acetylGucosamiNylTransferase 1, homolog)
- bgnt-1.3 (B3GNT1, Beta-1,3-N-acetylGucosamiNylTransferase 1, homolog)
- bgnt-1.4 (B3GNT1, Beta-1,3-N-acetylGucosamiNylTransferase 1, homolog;Glyco_trans_2-like domain-containing protein)
- bgnt-1.5 (B3GNT1, Beta-1,3-N-acetylGucosamiNylTransferase 1, homolog)
- bgnt-1.6 (B3GNT1, Beta-1,3-N-acetylGucosamiNylTransferase 1, homolog)
- bgnt-1.7 (B3GNT1, Beta-1,3-N-acetylGucosamiNylTransferase 1, homolog)
- bgnt-1.8 (B3GNT1, Beta-1,3-N-acetylGucosamiNylTransferase 1, homolog)
- dgn-2 (Peptidase S72 domain-containing protein)
- dpm-3 (putative dolichol-phosphate mannosyltransferase subunit 3)
- inpp-5K (Inositol polyphosphate 5-phosphatase)
- lge-1 (Glycosyltransferase-like protein LARGE)
- T07A5.1 (uncharacterized protein)
- T07D3.4 (Nucleotidyltransferase family protein;W02B3.4-like N-terminal domain-containing protein)
- W02B3.4 (uncharacterized protein)
- W02B3.7 (uncharacterized protein)
- Y22D7AL.11 (W02B3.4-like N-terminal domain-containing protein)
